Organism: Xenopus tropicalis
Source: Gene Ontology annotations
Aspect: molecular function
Evidence codes: IBA biological aspect of ancestor; IEA electronic annotation

Genes annotated directly (2):
- ins: enables, IBA
- grb10: enables, IBA

Genes annotated directly: enables, IEA (4):
irs1 irs2 irs4 LOC100498409

GO term: insulin receptor binding
Binding to an insulin receptor.
Identifier: GO:0005158
Parent terms: is a signaling receptor binding
